Organism: Homo sapiens
Source: miEAA, NPInter mature

microRNAs (50):
- hsa-miR-532-3p
- hsa-miR-155-3p
- hsa-miR-33b-3p
- hsa-miR-25-3p
- hsa-miR-214-5p
- hsa-miR-362-5p
- hsa-miR-520d-5p
- hsa-miR-372-3p
- hsa-miR-335-3p
- hsa-miR-106b-3p
- hsa-miR-520b-3p
- hsa-miR-93-3p
- hsa-miR-874-3p
- hsa-miR-339-5p
- hsa-miR-760
- hsa-miR-493-5p
- hsa-miR-520f-3p
- hsa-miR-519d-3p
- hsa-miR-455-3p
- hsa-miR-302e
- hsa-miR-302a-3p
- hsa-miR-526b-3p
- hsa-miR-6866-3p
- hsa-miR-129-5p
- hsa-miR-330-3p
- hsa-miR-329-3p
- hsa-miR-365b-3p
- hsa-miR-6884-5p
- hsa-miR-892c-3p
- hsa-miR-520e-3p
- hsa-miR-20b-3p
- hsa-miR-542-3p
- hsa-miR-373-3p
- hsa-miR-520c-3p
- hsa-miR-204-3p
- hsa-miR-106a-3p
- hsa-miR-136-3p
- hsa-miR-520a-5p
- hsa-miR-149-3p
- hsa-miR-485-3p
- hsa-miR-328-3p
- hsa-miR-302d-3p
- hsa-miR-211-3p
- hsa-miR-365a-3p
- hsa-miR-4676-3p
- hsa-miR-202-3p
- hsa-miR-296-3p
- hsa-miR-33a-3p
- hsa-miR-302b-3p
- hsa-miR-138-2-3p

microRNA set: NONHSAG000483
